Organism: Homo sapiens
Source: HumanCyc, ConsensusPathDB

Genes (6):
- AKR1C1 (aldo-keto reductase family 1 member C1)
- AKR1C2 (aldo-keto reductase family 1 member C2)
- AKR1C3 (aldo-keto reductase family 1 member C3)
- AKR1C4 (aldo-keto reductase family 1 member C4)
- SRD5A1 (steroid 5 alpha-reductase 1)
- SRD5A2 (steroid 5 alpha-reductase 2)

Pathway: allopregnanolone biosynthesis
